Organism: Danio rerio
Source: ZFIN single-gene phenotypes, by affected structure or process
Aspect: biological process

Genes whose perturbation gives this phenotype (1):
- pgr (progesterone receptor): (disrupted) pgr<ecu3/ecu3> (TU) ZDB-PUB-150409-2; (disrupted) pgr<ecu2/ecu2> (TU) ZDB-PUB-150409-2; (disrupted) pgr<ecu1/ecu1> (TU) ZDB-PUB-150409-2

Further genes annotated to more specific terms (1):
- vav2 (vav guanine nucleotide exchange factor 2)

Phenotype: multi-organism reproductive process
A biological process that directly contributes to the process of producing new individuals, involving another organism.
Identifier: GO:0044703
Parent terms: is a reproductive process
Child terms with annotated genes: mating (1)
